# nucleus (GO:0005634)

Organism: Caenorhabditis elegans
Source: WormEnrichr library GO Cellular Component AutoRIF
Set type: genes linked to the term through PubMed papers that mention both

Genes (34):
htp-3, hlh-30, ani-2, C27D9.1, set-17, dpy-28, cosa-1, unc-52, brc-1, spe-8, daf-16, smu-2, cye-1, spe-4, ceh-18, hsp-16.2, xpo-1, him-6, xpf-1, rad-51, exl-1, ima-3, ncl-1, skn-1, mut-16,
pcn-1, wapl-1, rrf-1, mdt-28, lig-4, mec-8, brd-1, glod-4, syp-3
